# blindness

Organism: Mus musculus
Source: Mouse Genome Informatics, Mammalian Phenotype annotations of single-gene genotypes

loss of the sense of sight

Genes whose perturbation gives this phenotype (32):
- Abhd11 (abhydrolase domain containing 11): Abhd11<tm1Esco>/Abhd11<tm1Esco> PMID:32579589
- ba (bare): ba/ba
- Bld (blind): Bld/Bld<+> PMID:5656921
- Cacna1f (calcium channel, voltage-dependent, alpha 1F subunit): Cacna1f<tm1.1Sdie>/Cacna1f<tm1.1Sdie> PMID:24163243; Cacna1f<tm1.1Sdie>/Y PMID:24163243
- Cdkn2a (cyclin dependent kinase inhibitor 2A): Cdkn2a<tm1Cjs>/Cdkn2a<tm1Cjs> PMID:19339492
- Cisd2 (CDGSH iron sulfur domain 2): Cisd2<tm1Tfts>/Cisd2<tm1Tfts> PMID:19451219
- Clcn3 (chloride channel, voltage-sensitive 3): Clcn3<tm1Suc>/Clcn3<tm1Suc> PMID:12059962; Clcn3<tm1Tjj>/Clcn3<tm1Tjj> PMID:11182090
- Cln8 (CLN8 transmembrane ER and ERGIC protein): Cln8<mnd>/Cln8<mnd> PMID:7683855
- Cnga1 (cyclic nucleotide gated channel alpha 1): Cnga1<m1Mhda>/Cnga1<m1Mhda> PMID:36115851
- Crx (cone-rod homeobox): Crx<Rip>/Crx<+> PMID:24382353
- Ctnnb1 (catenin beta 1): Ctnnb1<tm1(Nfkbia)Rsu>/Ctnnb1<+> PMID:11585809
- Ctsd (cathepsin D): Ctsd<tm1Cptr>/Ctsd<tm1Cptr> PMID:12676526
- Dnajc5 (DnaJ heat shock protein family (Hsp40) member C5): Dnajc5<tm1Sud>/Dnajc5<tm1Sud> PMID:16477021
- Eda (ectodysplasin-A): Eda<Ta-6J>/Y PMID:14506134
- F3 (coagulation factor III, tissue factor): F3<tm1Gjb>/F3<tm1Gjb> PMID:9192667
- gp (gaping lids): gp/gp
- Hsp90aa1 (heat shock protein 90, alpha (cytosolic), class A member 1): Hsp90aa1<Tg(Tyr)2396BOve>/Hsp90aa1<Tg(Tyr)2396BOve> PMID:31408169
- Mertk (MER proto-oncogene tyrosine kinase): Mertk<tm1Grl>/Mertk<tm1Grl> PMID:16901715
- Mirc33: Mirc33<tm1.1Wtsi>/Mirc33<tm1.1Wtsi> PMID:30346946
- Ndufs4 (NADH:ubiquinone oxidoreductase core subunit S4): Ndufs4<tm1.1Rpa>/Ndufs4<tm1.1Rpa> PMID:18396137
- Nr2e1 (nuclear receptor subfamily 2, group E, member 1): Nr2e1<tm1Rtyu>/Nr2e1<tm1Rtyu> PMID:10706625
- Pax6 (paired box 6): Pax6<Aey80>/Pax6<+> PMID:23592925
- Pde6b (phosphodiesterase 6B, cGMP, rod receptor, beta polypeptide): Pde6b<atrd1>/Pde6b<atrd1> PMID:16123450; Pde6b<atrd2>/Pde6b<atrd2> PMID:16123450; Pde6b<rd1>/Pde6b<rd1> PMID:16123450
- Pla2g6 (phospholipase A2, group VI): Pla2g6<tm1Zyao>/Pla2g6<tm1Zyao> PMID:25337551
- Ppp1r13l (protein phosphatase 1, regulatory subunit 13 like): Ppp1r13l<wa3-J>/Ppp1r13l<wa3-J> PMID:28069640
- Ppt1 (palmitoyl-protein thioesterase 1): Ppt1<tm1Aj>/Ppt1<tm1Aj> PMID:15649713
- Scd1 (stearoyl-Coenzyme A desaturase 1): Scd1<ab>/Scd1<ab> PMID:17738154
- Sdccag8 (serologically defined colon cancer antigen 8): Sdccag8<Gt(OST40418)Lex>/Sdccag8<Gt(OST40418)Lex> PMID:24722439
- Slc17a7 (solute carrier family 17 (sodium-dependent inorganic phosphate cotransporter), member 7): Slc17a7<tm1Edw>/Slc17a7<tm1Edw> PMID:15118123
- Slc4a3 (solute carrier family 4 (anion exchanger), member 3): Slc4a3<tm1Ges>/Slc4a3<tm1Ges> PMID:17786210
- Slc4a7 (solute carrier family 4, sodium bicarbonate cotransporter, member 7): Slc4a7<tm1Krtz>/Slc4a7<tm1Krtz> PMID:12808454
- Stra6 (stimulated by retinoic acid gene 6): Stra6<tm1.1Jvli>/Stra6<tm1.1Jvli> PMID:24852372

Further genes annotated to more specific terms (2):
Sig Slc24a1

Identifier: MP:0002001
Parent terms: is a abnormal vision
Child terms with annotated genes: binocular blindness (3); nyctalopia (1)
